AVL9 (Homo sapiens): relations recorded in curated interaction databases

AVL9 interacts with ATG16L1 (BioGRID) [PMID 37689310]; ATG9A (BioGRID) [PMID 34369648]; DISC1 (IntAct) [PMID 31413325]; ESR2 (BioGRID) [PMID 29509190]; HECW2 (BioGRID) [PMID 24163370]; HORMAD2 (BioGRID) [PMID 33961781]; KIF14 (BioGRID) [PMID 31586073]; KLC1 (IntAct/BioGRID) [PMID 26496610]; LAMTOR1 (BioGRID) [PMID 34079125]; MCTS1 (BioGRID) [PMID 35831314]; MIDEAS (IntAct/BioGRID) [PMID 26496610]; MTMR12 (BioGRID) [PMID 35831314]; NFKBIA (IntAct/BioGRID) [PMID 26496610]; NTRK1 (BioGRID) [PMID 25921289]; PARD6B (IntAct/BioGRID) [PMID 26496610]; PER3 (IntAct/BioGRID) [PMID 26496610]; POT1 (IntAct/BioGRID) [PMID 26496610]; RAF1 (BioGRID) [PMID 36244648]; TAFA4 (IntAct/BioGRID) [PMID 28514442, 33961781]; TES (BioGRID) [PMID 28378594]; TNIP1 (BioGRID) [PMID 36898370]; TRIM67 (BioGRID) [PMID 36215168].